Organism: Rattus norvegicus
Source: Gene Ontology annotations
Aspect: biological process
Evidence codes: IDA direct assay; ISO sequence orthology; ISS sequence or structural similarity

Genes annotated directly (2):
- Crh (corticotropin releasing hormone): involved in, IDA PMID:21947356
- Htr1a (5-hydroxytryptamine receptor 1A): involved in, ISS; ISO

Further genes annotated to more specific terms (9):
- Cd300a (Cd300a molecule)
- Cnr1 (cannabinoid receptor 1)
- Crhr2 (corticotropin releasing hormone receptor 2)
- Hrh3 (histamine receptor H3)
- Htr1b (5-hydroxytryptamine receptor 1B)
- Htr7 (5-hydroxytryptamine receptor 7)
- Lgals3 (galectin 3)
- Maob (monoamine oxidase B)
- Slc6a4 (solute carrier family 6 member 4)

GO term: regulation of serotonin secretion
Any process that modulates the frequency, rate or extent of the regulated release of serotonin.
Identifier: GO:0014062
Parent terms: is a regulation of monoatomic ion transport; is a regulation of secretion by cell
Regulates: regulates serotonin secretion
Child terms with annotated genes: negative regulation of serotonin secretion (6); positive regulation of serotonin secretion (3)
